regulation of actin filament length
Homo sapiens, Harmonizome dataset GO Biological Process Annotations 2015

Any process that controls the length of actin filaments in a cell. (Gene Ontology, GO_0030832)

Link: http://amigo.geneontology.org/amigo/term/GO:0030832
Set type: biological process

Genes (123):
- AVIL (advillin)
- TMOD3 (tropomodulin 3)
- TMSB4Y (thymosin beta 4 Y-linked)
- F2RL1 (F2R like trypsin receptor 1)
- SSH2 (slingshot protein phosphatase 2)
- LMOD1 (leiomodin 1)
- ACTR3B (actin related protein 3B)
- CDC42EP2 (CDC42 effector protein 2)
- FHOD3 (formin homology 2 domain containing 3)
- ARPC2 (actin related protein 2/3 complex subunit 2)
- CCL11 (C-C motif chemokine ligand 11)
- GSN (gelsolin)
- C15orf62 (chromosome 15 open reading frame 62)
- MAP3K1 (mitogen-activated protein kinase kinase kinase 1)
- NCK2 (NCK adaptor protein 2)
- EPS8 (EGFR pathway substrate 8, signaling adaptor)
- NEB (nebulin)
- SSH1 (slingshot protein phosphatase 1)
- FMN1 (formin 1)
- JMY (junction mediating and regulatory protein, p53 cofactor)
- TMOD2 (tropomodulin 2)
- BAIAP2L1 (BAR/IMD domain containing adaptor protein 2 like 1)
- WASHC1 (WASH complex subunit 1)
- RASA1 (RAS p21 protein activator 1)
- CIT (citron rho-interacting serine/threonine kinase)
- CAPZB (capping actin protein of muscle Z-line subunit beta)
- NPHS1 (NPHS1 adhesion molecule, nephrin)
- LIMA1 (LIM domain and actin binding 1)
- CCR7 (C-C motif chemokine receptor 7)
- SPTBN2 (spectrin beta, non-erythrocytic 2)
- CAPZA3 (capping actin protein of muscle Z-line subunit alpha 3)
- DLG1 (discs large MAGUK scaffold protein 1)
- LMOD2 (leiomodin 2)
- VILL (villin like)
- TMSB4X (thymosin beta 4 X-linked)
- DSTN (destrin, actin depolymerizing factor)
- PDXP (pyridoxal phosphatase)
- SPIRE2 (spire type actin nucleation factor 2)
- PLEK (pleckstrin)
- CXCL12 (C-X-C motif chemokine ligand 12)
- SPTBN1 (spectrin beta, non-erythrocytic 1)
- CSF3 (colony stimulating factor 3)
- CAPZA2 (capping actin protein of muscle Z-line subunit alpha 2)
- KIRREL1 (kirre like nephrin family adhesion molecule 1)
- CAPZA1 (capping actin protein of muscle Z-line subunit alpha 1)
- SLIT2 (slit guidance ligand 2)
- VASP (vasodilator stimulated phosphoprotein)
- ICAM1 (intercellular adhesion molecule 1)
- ARPC1A (actin related protein 2/3 complex subunit 1A)
- SPTAN1 (spectrin alpha, non-erythrocytic 1)
- CCL21 (C-C motif chemokine ligand 21)
- ACTR3C (actin related protein 3C)
- ARFGEF1 (ARF guanine nucleotide exchange factor 1)
- TMSB10 (thymosin beta 10)
- ACTR3 (actin related protein 3)
- TRIM27 (tripartite motif containing 27)
- ARPC5 (actin related protein 2/3 complex subunit 5)
- TENM1 (teneurin transmembrane protein 1)
- TWF1 (twinfilin actin binding protein 1)
- ADD1 (adducin 1)
- CDC42EP3 (CDC42 effector protein 3)
- CDC42EP4 (CDC42 effector protein 4)
- TWF2 (twinfilin actin binding protein 2)
- CARMIL1 (capping protein regulator and myosin 1 linker 1)
- RDX (radixin)
- SEMA5A (semaphorin 5A)
- PYCARD (PYD and CARD domain containing)
- KANK1 (KN motif and ankyrin repeat domains 1)
- SPIRE1 (spire type actin nucleation factor 1)
- PREX1 (phosphatidylinositol-3,4,5-trisphosphate dependent Rac exchange factor 1)
- RICTOR (RPTOR independent companion of MTOR complex 2)
- SHROOM2 (shroom family member 2)
- MYADM (myeloid associated differentiation marker)
- CTTN (cortactin)
- SPTBN4 (spectrin beta, non-erythrocytic 4)
- PRKCE (protein kinase C epsilon)
- DMTN (dematin actin binding protein)
- GRB2 (growth factor receptor bound protein 2)
- SSH3 (slingshot protein phosphatase 3)
- BAG4 (BAG cochaperone 4)
- PFN1 (profilin 1)
- ARF6 (ARF GTPase 6)
- SPTBN5 (spectrin beta, non-erythrocytic 5)
- MLST8 (MTOR associated protein MLST8)
- CDC42EP1 (CDC42 effector protein 1)
- TMOD4 (tropomodulin 4)
- ADD2 (adducin 2)
- CCL24 (C-C motif chemokine ligand 24)
- LMOD3 (leiomodin 3)
- CDC42EP5 (CDC42 effector protein 5)
- CAPG (capping actin protein, gelsolin like)
- SPTA1 (spectrin alpha, erythrocytic 1)
- SH3BGRL3 (SH3 domain binding glutamate rich protein like 3)
- HAX1 (HCLS1 associated protein X-1)
- PLEKHH2 (pleckstrin homology, MyTH4 and FERM domain containing H2)
- HCK (HCK proto-oncogene, Src family tyrosine kinase)
- RAC1 (Rac family small GTPase 1)
- IQGAP2 (IQ motif containing GTPase activating protein 2)
- PAK3 (p21 (RAC1) activated kinase 3)
- ACTR2 (actin related protein 2)
- ARPC1B (actin related protein 2/3 complex subunit 1B)
- SPTB (spectrin beta, erythrocytic)
- CORO1A (coronin 1A)
- SPECC1L (sperm antigen with calponin homology and coiled-coil domains 1 like)
- ARPC3 (actin related protein 2/3 complex subunit 3)
- NCKAP1L (NCK associated protein 1 like)
- CCL26 (C-C motif chemokine ligand 26)
- FER (FER tyrosine kinase)
- TMOD1 (tropomodulin 1)
- ALOX15 (arachidonate 15-lipoxygenase)
- PFN2 (profilin 2)
- SCIN (scinderin)
- VIL1 (villin 1)
- NCK1 (NCK adaptor protein 1)
- CFL1 (cofilin 1)
- PRKCD (protein kinase C delta)
- CFL2 (cofilin 2)
- ARPC5L (actin related protein 2/3 complex subunit 5 like)
- EVL (Enah/Vasp-like)
- TRIOBP (TRIO and F-actin binding protein)
- MTOR (mechanistic target of rapamycin kinase)
- PTK2B (protein tyrosine kinase 2 beta)
- LATS1 (large tumor suppressor kinase 1)
